# PMC5752449 F6

Organism: Homo sapiens
Source: Enrichr library PFOCR Pathways 2023
Set type: genes read from a pathway figure of a published paper
Resource: https://pfocr.wikipathways.org/

Genes (14):
BTC IFNG ARC POMP JUN CRK MTOR CBL RP2 MYC GRB2 RPA2 BAD AR

Study: PMC5752449
